brassinosteroid sulfotransferase activity
Arabidopsis thaliana, Gene Ontology annotations

Catalysis of the reaction: a brassinosteroid + 3'-phosphoadenosine-5'-phosphosulfate = sulfated brassinosteroid + adenosine-3',5'-diphosphate. This reaction is the transfer of a sulfate group to the hydroxyl group of a brassinosteroid acceptor, producing the sulfated brassinosteroid derivative.

Identifier: GO:0080118
Parent terms: is a sulfotransferase activity
Aspect: molecular function
Evidence codes: IDA direct assay

Genes annotated directly (2):
- ST4A (sulfotransferase 4A): enables, IDA PMID:17039368
- SOT12 (sulfotransferase 12): enables, IDA PMID:17039368

Shown not to apply (2):
- ST4B (sulfotransferase 4B): enables, IDA PMID:17039368
- ST4C (sulfotransferase 4C): enables, IDA PMID:17039368
